hereditary sensory and autonomic neuropathy type 6
Danio rerio, Alliance of Genome Resources disease annotations

A hereditary sensory and autonomic neuropathy characterized by neonatal hypotonia, respiratory and feeding difficulties, impaired psychomotor development, and autonomic abnormalities that has material basis in homozygous or compound heterozygous in the DST gene on chromosome 6p12.

Identifier: DOID:0070151
Synonyms: hereditary sensory and autonomic neuropathy, type VI; HSAN6; HSAN VI
Parent terms: is a hereditary sensory and autonomic neuropathy; is a autosomal recessive disease
Evidence codes: IEA electronic annotation

Associated genes (1):
- dst (dystonin): implicated via orthology, IEA based on DST (Hsa), Dst (Mmu)
